Regulator (lncRNA or gene): SCARNA2 (small Cajal body-specific RNA 2)
Species: Homo sapiens
Database: LncTarD

Positively regulated targets (2):
- EGFR (epidermal growth factor receptor): Colorectal cancer, ceRNA(miR-342-3p), chemoresistance(+); PMID 30443961
- BCL2 (BCL2 apoptosis regulator): Colorectal cancer, ceRNA(miR-342-3p), chemoresistance(+); PMID 30443961
